Organism: Homo sapiens
Source: Harmonizome dataset Pathway Commons Protein-Protein Interactions
Set type: interacting protein
Association: protein-protein associations from low-throughput or high-throughput protein-protein interaction data
Measurement: association by data aggregation

Genes (2):
- SP1 (Sp1 transcription factor)
- GABRR1 (gamma-aminobutyric acid type A receptor subunit rho1)

Set: FEZF1
FEZ family zinc finger 1. This gene encodes a transcriptional repressor that belongs to the zinc finger double domain protein family. The encoded protein is thought to play a role in the embryonic migration of gonadotropin-releasing hormone neurons into the brain. Mutations in this gene are associated with hypogonadotropic hypogonadism-22 with anosmia. Alternative splicing results in multiple transcript variants. [provided by RefSeq, Oct 2014] (NCBI Entrez Gene Database, 389549)
Link: http://www.ncbi.nlm.nih.gov/gene/389549
